# NHLH1 (nescient helix-loop-helix 1)

Organism: Homo sapiens
Source: ChEA3 tissue library, hematopoietic
Content: genes co-expressed with the factor in samples of this tissue

Co-expressed genes (300):
CTAGE9, VHLL, DPPA5P2, KRT8P11, RP11-478C6.5, RP11-244N20.7, RP11-497J7.1, AC018641.7, CSAG4, FOLR1, RP11-272L13.2, OR13D3P, RP11-31H15.2, MTND4LP31, RPL39P29, ELSPBP1, NKX1-1, ASS1P7, OR2L3, RAB5CP2, GAST, SPRR4, YR211F11.2, OR4X1, RP11-536P16.4,
RP1-215K18.4, OR8G5, OR51A2, AC002069.6, RP1-154J13.3, NMNAT1P5, CGB3, OR2V2, SPMAP2, RP11-536P16.8, GCNT1P4, RP11-54P19.1, MEMO1P4, RP11-21I4.2, IGLVVI-25-1, OR2H4P, OR51F5P, CH17-118O6.4, GAS2L1P1, GPR6, RP11-136C24.3, RP11-263F14.3, OR52J2P, CCT8L2, KLHL38,
UBE2MP1, OR10D1P, RP11-402P6.3, RP11-402P6.4, FOXN3P1, IL22RA1, LA16C-60H5.7, RPL5P21, RP11-1379J22.7, CTC-320C6.1, OSBPL9P4, APCS, COX6B1P6, SNCB, NEUROD6, AC097463.1, NMNAT1P4, RP11-146E13.5, PRAMEF8, HSD3BP5, DUXAP6, BCL9P1, OTOL1, MROH2B, FAM187B,
RFPL4AP1, RP11-521C20.1, RP11-598O8.1, HAO2, OR2J2, GPR15LG, ELOA3BP, ADAM24P, ASB9P1, OR51F4P, SNX18P1Y, RP11-1H8.6, OR6V1, AC004945.1, AC024082.3, AKR1B10P1, RP11-707E21.1, GREP1, RP11-74D3.2, CTB-60B18.10, OPN4, BARHL1, OR2L5, RP11-462H3.2, ZNF402P,
RBMXL3, SCN10A, EVPLL, ZNF733P, OR7E155P, RP11-432M8.14, SRD5A3P1, PPP1R26P4, RP1-153P14.3, RP4-808O4.2, RP11-959F10.4, ATOH1, KNCN, ZNF859P, FGF20, RP5-1158E12.2, VN1R68P, RNASEH1P2, OR7E21P, OSBPL9P3, SDR16C5, DPPA5P4, TUBA3E, OR11G2, ALG1L3P,
HS6ST1P1, ARHGAP23P1, MTCO2P6, RP11-719N22.1, RCN1P1, RP11-49I11.2, UGT2B10, TCP10L2, NPM1P14, RP11-983G14.5, RP11-444B24.2, MBD3L1, RP11-493G17.4, CFHR4, RP11-399D15.1, AC084121.17, OR13C4, RP11-566K19.11, CTB-50L17.2, ZNF285CP, SLC25A2, P2RX2, RP11-496I2.5, OR4C45, IGLV3-26,
DGAT2L6, PRSS54, SLC13A2, TBC1D21, PPM1AP1, SPATA31E3P, RP5-837I24.1, RP11-390F10.3, PPP1R1AP2, SMPD4P2, OR51T1, ZSCAN12P1, OR52B4, VN1R79P, EEF1DP8, MTAPP1, RNF112, HMGN1P36, SPATA31A6, CIMIP1, FEZF1, AWAT1, RP11-457P14.6, RP11-15J23.1, OR51G2,
OR9Q2, TRPM5, ACTN2, PRAMEF12, AC226119.4, GFY, PCDHB7, SCGB2A1, SPATA31D1, OR2L2, RP11-34H11.6, DNAJB3P, OR2L1P, MMP20, SP3P, AC013268.3, FRG2LP, RP11-289A15.1, RP11-304C16.2, OR13D2P, OR1M1, PPDPFL, FAM90A17, FTH1P11, RP11-748H22.2,
RP11-166J5.1, ARHGEF16, ZBTB12BP, AC000095.9, RP13-39P12.2, ASAH2, KCNJ4, KRT8P14, FOXA2, OR2T35, RP5-875O13.6, RP11-431K24.2, DPP9, UST, GCSHP2, PADI6, ABCB10P3, GAREM1, OR7E126P, FNDC11, TBC1D3JP, KRT6C, VN1R20P, RP11-551G24.3, CT476828.21,
CT476828.5, GRPEL2P3, KCNA10, CYP2D7, OR4V1P, RP11-674I16.1, SMIM2, LIN28AP1, IGHV1OR21-1, MYOC, TUBA3GP, UMOD, SLC25A47, RP11-107P7.6, OR8F1P, ACE2, NOC2LP1, RP11-129B9.2, AC009477.7, RP11-747H12.1, SLC7A15P, RP11-178H8.3, MUC20P1, RP11-1042B17.4, COX6CP7,
RP11-109G23.1, AJ239318.1, RP11-424E7.6, RP11-275O4.4, DUX4L21, RHBDF1P1, UFSP1, AC004866.3, RP1-53C18.3, AC074375.1, RP11-304F15.5, ZSCAN22, RP1-203P18.1, SSTR5, ATP6V1G3, AC007312.3, C19orf48P, RP11-289K10.1, SLC22A13, PRAC2, NPVF, AC002075.3, HNRNPA1P46, CHRNA4, RP11-521A24.1,
ALG1L8P, AC004066.2, USP17L1, BIN2P2, RP11-255I10.1, SSU72P1, NPIPB1P, KLF17P1, NBPF7P, ROR2, OR4A40P, RP11-248E9.7, ST13P21, OR4C49P, AC092573.2, CCDC116, RP11-120I21.3, GMNC, MYOCD, MARK2P6, AC090945.1, RP4-809F18.1, SNHG32, USP9YP23, AP1S2P1
